# cranium (part 1 of 2)

Organism: Mus musculus
Source: Alliance of Genome Resources curated wild-type expression
Aspect: anatomical structure
Further genes annotated only to more specific terms: 1103

Genes expressed here (960):
- Polr3e (polymerase (RNA) III (DNA directed) polypeptide E): (TS22, RNA in situ) PMID:14681479
- Ippk: (TS22, RNA in situ) PMID:14681479
- Ndufb4: (TS22, RNA in situ) PMID:14681479
- Ptgds: (TS22, RNA in situ) PMID:14681479
- Gins1: (TS22, RNA in situ) PMID:14681479
- Degs1: (TS22, RNA in situ) PMID:14681479
- Vdr: (TS22, RNA in situ) PMID:14681479
- Psat1: (TS23, RNA in situ) PMID:21267068; (TS22, RNA in situ) PMID:14681479
- Bmp4: (TS24, RNA in situ) PMID:17066377; (TS27, RT-PCR) PMID:20691664
- Lsamp: (TS22, RNA in situ) PMID:14681479
- Iars1: (TS22, RNA in situ) PMID:14681479
- Prrx1: (TS20, knock-in reporter) PMID:9876178
- Ghrl: (TS22, RNA in situ) PMID:14681479
- Fyn: (TS22, RNA in situ) PMID:14681479
- Abracl: (TS22, RNA in situ) PMID:14681479
- Gstp2 (glutathione S-transferase, pi 2): (TS22, RNA in situ) PMID:14681479
- Spcs1: (TS22, RNA in situ) PMID:14681479
- Atp6v0c: (TS22, RNA in situ) PMID:14681479
- Alpl: (TS22, RNA in situ) PMID:14681479
- Sfi1: (TS23, RNA in situ) PMID:21267068
- Pde6d: (TS22, RNA in situ) PMID:14681479
- Rnf186: (TS28, knock-in reporter) PMID:24194600
- Plxnc1 (plexin C1): (TS22, RNA in situ) PMID:17953485; (TS22, RNA in situ) PMID:14681479
- Dctd: (TS22, RNA in situ) PMID:14681479
- Ano6: (TS22, knock-in reporter) PMID:22936354
- Hnf4a: (TS22, RNA in situ) PMID:14681479
- Fgf12: (TS22, RNA in situ) PMID:14681479
- Pten: (TS22, RNA in situ) PMID:14681479
- Hoxa9: (TS22, RNA in situ) PMID:14681479
- Tecr: (TS22, RNA in situ) PMID:14681479
- Inpp5j: (TS22, RNA in situ) PMID:14681479
- Mecp2: (TS22, RNA in situ) PMID:14681479
- Ooep (oocyte expressed protein): (TS22, RNA in situ) PMID:14681479
- Gls (glutaminase): (TS22, RNA in situ) PMID:14681479
- Timp1: (TS25, RNA in situ) PMID:2120112; (TS25, RNA in situ) PMID:1480037; 2 more
- Lars1: (TS22, RNA in situ) PMID:14681479
- Abcd3: (TS22, RNA in situ) PMID:14681479
- Esr1: (TS22, immunohistochemistry) PMID:18513276; (TS23, immunohistochemistry) PMID:18513276; 3 more
- Id1: (TS22, RNA in situ) PMID:1361374; (TS22, RNA in situ) PMID:8922523
- Gdf10 (growth differentiation factor 10): (TS23, RNA in situ) PMID:21267068; (TS28, RNA in situ) PMID:39307303
- Fancc: (TS22, RNA in situ) PMID:8789444; (TS23, RNA in situ) PMID:8789444
- Nme2: (TS22, RNA in situ) PMID:14681479
- P4ha1: (TS22, RNA in situ) PMID:14681479
- Phospho1: (TS22, RNA in situ) PMID:14681479
- Fgf20: (TS22, RNA in situ) PMID:14681479
- Ccnl2: (TS22, RNA in situ) PMID:14681479
- Epha3: (TS22, RNA in situ) PMID:14681479
- Kifc1: (TS22, RNA in situ) PMID:14681479
- Med14: (TS22, RNA in situ) PMID:14681479
- Mybbp1a: (TS22, RNA in situ) PMID:14681479
- Hspb8: (TS22, RNA in situ) PMID:14681479
- Bdh2: (TS22, RNA in situ) PMID:14681479
- Fzd8: (TS22, RNA in situ) PMID:14681479; (TS22, RNA in situ) PMID:17953485
- Sec11a: (TS22, RNA in situ) PMID:14681479
- Plxnb2: (TS22, RNA in situ) PMID:14681479
- Fgfr2: (TS20, RNA in situ) PMID:1667382; (TS22, RNA in situ) PMID:14681479
- Eci2: (TS28, knock-in reporter) PMID:24194600; (TS22, RNA in situ) PMID:14681479
- Bcat2: (TS22, RNA in situ) PMID:14681479
- Sox9: (TS25, RNA in situ) PMID:9119111; (TS21, RNA in situ) PMID:21256960; 7 more
- Cox5b: (TS22, RNA in situ) PMID:14681479
- Gata1: (TS22, RNA in situ) PMID:14681479
- Nme6: (TS22, RNA in situ) PMID:14681479
- Arfgap1: (TS23, RNA in situ) PMID:21267068
- Tns2: (TS23, RNA in situ) PMID:21267068
- Nos1: (TS22, RNA in situ) PMID:14681479
- Dpysl2: (TS22, RNA in situ) PMID:14681479
- Papss2: (TS22, RNA in situ) PMID:14681479
- Cnih3: (TS22, RNA in situ) PMID:14681479
- Scd1: (TS22, RNA in situ) PMID:14681479
- Nkain4: (TS22, RNA in situ) PMID:14681479
- Mgp: (TS22, RNA in situ) PMID:14681479
- Mtx1 (metaxin 1): (TS23, RNA in situ) PMID:21267068
- Gli1 (GLI-Kruppel family member GLI1): (TS22, RNA in situ) PMID:8150204
- Prkn: (TS22, RNA in situ) PMID:14681479; (TS22, RNA in situ) PMID:17953485
- Txnrd1: (TS22, RNA in situ) PMID:14681479
- Retreg3: (TS28, northern) PMID:19838196
- Prdx6: (TS22, RNA in situ) PMID:14681479
- B4galt3: (TS22, RNA in situ) PMID:14681479
- Atp5f1b: (TS22, RNA in situ) PMID:14681479
- Aldh18a1: (TS22, RNA in situ) PMID:14681479
- Gria1: (TS22, RNA in situ) PMID:14681479; (TS22, RNA in situ) PMID:17953485
- Galk1 (galactokinase 1): (TS22, RNA in situ) PMID:14681479
- Dmbx1: (TS22, RNA in situ) PMID:14681479
- Got2: (TS22, RNA in situ) PMID:14681479
- Avp: (TS22, RNA in situ) PMID:14681479; (TS22, RNA in situ) PMID:17953485
- Negr1: (TS22, RNA in situ) PMID:14681479
- Uqcrb: (TS22, RNA in situ) PMID:14681479
- Uqcrq: (TS22, RNA in situ) PMID:14681479
- Foxn3: (TS27, RT-PCR) PMID:20691664
- Dcun1d5: (TS23, RNA in situ) PMID:21267068
- Hlf: (TS22, RNA in situ) PMID:14681479
- Arx: (TS22, RNA in situ) PMID:14681479; (TS22, RNA in situ) PMID:17953485
- Polr2i: (TS22, RNA in situ) PMID:14681479
- Polr2d: (TS22, RNA in situ) PMID:14681479
- Atp1a1: (TS22, RNA in situ) PMID:14681479
- Klf2: (TS22, RNA in situ) PMID:14681479
- Hpse: (TS22, RNA in situ) PMID:14681479
- Rpp25: (TS22, RNA in situ) PMID:14681479
- Ndufs4 (NADH:ubiquinone oxidoreductase core subunit S4): (TS22, RNA in situ) PMID:14681479
- S100a9: (TS23, RNA in situ) PMID:21267068
- Chi3l1: (TS22, RNA in situ) PMID:14681479
- Bmp1: (TS23, RNA in situ) PMID:7798260
- Gnmt: (TS22, RNA in situ) PMID:14681479
- Foxn2: (TS20, RNA in situ) PMID:12351180
- Cpxm1: (TS22, RNA in situ) PMID:14681479
- Arf3: (TS22, RNA in situ) PMID:14681479
- Rspo4: (TS23, RNA in situ) PMID:17035101; (TS25, RNA in situ) PMID:17035101
- Plpp1: (TS22, RNA in situ) PMID:14681479
- Ndufa2: (TS22, RNA in situ) PMID:14681479
- Kdm1b: (TS22, RNA in situ) PMID:14681479
- Nt5c1a: (TS22, RNA in situ) PMID:14681479
- Otx2: (TS22, RNA in situ) PMID:14681479
- Opa3: (TS26, RNA in situ) PMID:27106103
- Gck: (TS22, RNA in situ) PMID:14681479
- Gapdh: (TS22, RNA in situ) PMID:14681479
- Kcne2 (potassium voltage-gated channel, Isk-related subfamily, gene 2): (TS22, RNA in situ) PMID:14681479
- Kremen1 (kringle containing transmembrane protein 1): (TS22, RNA in situ) PMID:14681479
- Cdh2 (cadherin 2): (TS22, RNA in situ) PMID:14681479; (TS23, RNA in situ) PMID:21267068
- Fgfr4: (TS22, RNA in situ) PMID:14681479
- Ifit1: (TS22, RNA in situ) PMID:14681479
- Pitx3: (TS22, RNA in situ) PMID:14681479
- Reps1: (TS23, RNA in situ) PMID:21267068
- Smarcad1: (TS23, RNA in situ) PMID:1489724; (TS26, RNA in situ) PMID:1489724
- Cthrc1: (TS22, RNA in situ) PMID:16678498; (TS22, immunohistochemistry) PMID:16678498; 1 more
- Gata3: (TS22, RNA in situ) PMID:14681479
- Aire: (TS22, RNA in situ) PMID:14681479
- Dhfr: (TS22, RNA in situ) PMID:14681479
- Vit: (TS24, immunohistochemistry) PMID:18757743
- Rest: (TS28, knock-in reporter) PMID:24194600
- Slc35c1: (TS22, RNA in situ) PMID:14681479
- Golga2: (TS26, immunohistochemistry) PMID:34128978
- Fgf2: (TS22, RNA in situ) PMID:14681479
- Trhr: (TS22, RNA in situ) PMID:14681479
- Adsl: (TS22, RNA in situ) PMID:14681479
- Smpx: (TS22, RNA in situ) PMID:14681479
- Hand1: (TS22, RNA in situ) PMID:14681479
- Dusp9 (dual specificity phosphatase 9): (TS22, RNA in situ) PMID:14681479
- Irx5: (TS23, RNA in situ) PMID:21267068
- Prrx2 (paired related homeobox 2): (TS22, RNA in situ) PMID:1680375; (TS22, RNA in situ) PMID:14681479
- Ddc: (TS22, RNA in situ) PMID:14681479
- Pdha1: (TS22, RNA in situ) PMID:14681479
- Hmox1: (TS22, RNA in situ) PMID:14681479
- Bmp7: (TS27, RT-PCR) PMID:20691664; (TS20, RNA in situ) PMID:7605753
- Akr1a1: (TS22, RNA in situ) PMID:14681479
- Wt1: (TS22, RNA in situ) PMID:14681479
- Atp1b3: (TS22, RNA in situ) PMID:14681479
- Evc2: (TS28, northern) PMID:12136126
- Syt7: (TS22, RNA in situ) PMID:14681479
- Ugdh: (TS22, RNA in situ) PMID:14681479
- Rbm4: (TS22, RNA in situ) PMID:14681479
- Ascl2 (achaete-scute family bHLH transcription factor 2): (TS22, RNA in situ) PMID:14681479
- Inpp5d: (TS22, RNA in situ) PMID:14681479
- E2f3: (TS22, RNA in situ) PMID:14681479
- Actc1: (TS22, RNA in situ) PMID:14681479
- Ptprm: (TS22, RNA in situ) PMID:14681479
- Smpd4: (TS22, RNA in situ) PMID:14681479
- Prodh2: (TS22, RNA in situ) PMID:14681479
- Krt36: (TS20, immunohistochemistry) PMID:10571739
- Atp6v1a: (TS22, RNA in situ) PMID:14681479
- Ext2: (TS22, RNA in situ) PMID:14681479
- Pde3b: (TS22, RNA in situ) PMID:14681479
- Fgf21: (TS22, RNA in situ) PMID:14681479
- Slfn3: (TS22, RNA in situ) PMID:14681479
- Qrfprl: (TS22, RNA in situ) PMID:14681479
- Prdx6b: (TS22, RNA in situ) PMID:14681479
- Id3: (TS22, RNA in situ) PMID:7547505; (TS22, RNA in situ) PMID:8922523
- Lta4h: (TS22, RNA in situ) PMID:14681479
- Trnp1: (TS23, RNA in situ) PMID:21267068
- Gabre: (TS22, RNA in situ) PMID:14681479
- Cox5b-ps: (TS22, RNA in situ) PMID:14681479
- Hspb7: (TS22, RNA in situ) PMID:14681479
- Nfe2l2: (TS22, RNA in situ) PMID:14681479
- Ostc: (TS23, RNA in situ) PMID:21267068
- Zbtb18: (TS22, RNA in situ) PMID:14681479
- Cox6a1: (TS22, RNA in situ) PMID:14681479
- Dlk1: (TS22, RNA in situ) PMID:14681479
- Gls2: (TS22, RNA in situ) PMID:14681479
- Arhgap5: (TS22, RNA in situ) PMID:14681479; (TS22, RNA in situ) PMID:17953485
- Retreg1: (TS28, northern) PMID:19838196
- Gpr101: (TS22, RNA in situ) PMID:14681479
- Rbbp7 (retinoblastoma binding protein 7, chromatin remodeling factor): (TS23, RNA in situ) PMID:21267068
- Tbr1: (TS22, RNA in situ) PMID:14681479
- Rspo3: (TS23, RNA in situ) PMID:17035101; (TS25, RNA in situ) PMID:17035101
- Suox: (TS22, RNA in situ) PMID:14681479
- Foxl1: (TS22, RNA in situ) PMID:14681479
- Atp5pd: (TS22, RNA in situ) PMID:14681479
- Slc31a1: (TS22, RNA in situ) PMID:14681479
- Ndufa12: (TS22, RNA in situ) PMID:14681479
- Tmem131l: (TS22, RNA in situ) PMID:14681479; (TS22, RNA in situ) PMID:17953485
- Irx2: (TS22, RNA in situ) PMID:14681479
- Sec61a1 (SEC61 translocon subunit alpha 1): (TS23, RNA in situ) PMID:21267068
- Bcat1: (TS22, RNA in situ) PMID:14681479
- Atp6v1h (ATPase, H+ transporting, lysosomal V1 subunit H): (TS22, RNA in situ) PMID:14681479
- Slc39a1: (TS22, RNA in situ) PMID:14681479
- Mmp16: (TS23, RNA in situ) PMID:21267068
- Ndufb9: (TS22, RNA in situ) PMID:14681479
- Setd1b: (TS22, RNA in situ) PMID:14681479
- Aars1: (TS22, RNA in situ) PMID:14681479
- Yars1: (TS22, RNA in situ) PMID:14681479
- Pvalb: (TS22, RNA in situ) PMID:14681479
- Hgd: (TS22, RNA in situ) PMID:14681479
- P4hb: (TS22, RNA in situ) PMID:14681479
- Ndufb10 (NADH:ubiquinone oxidoreductase subunit B10): (TS22, RNA in situ) PMID:14681479
- Polr3h: (TS22, RNA in situ) PMID:14681479
- H2bc4: (TS22, RNA in situ) PMID:14681479
- Gsta4: (TS22, RNA in situ) PMID:14681479
- Bambi: (TS22, RNA in situ) PMID:14681479
- Atp6v0d2: (TS22, RNA in situ) PMID:14681479
- Mir370: (TS23, RNA in situ) PMID:23399934
- Fgf9: (TS22, RNA in situ) PMID:14681479
- Ibsp: (TS28, RNA in situ) PMID:14597577; (TS25, northern) PMID:8180469; 1 more
- Mthfr: (TS22, RNA in situ) PMID:14681479
- Akr1b1: (TS22, RNA in situ) PMID:14681479
- Plod3: (TS22, RNA in situ) PMID:14681479
- Cxcl2: (TS22, immunohistochemistry) PMID:11444905
- Pcp4: (TS22, RNA in situ) PMID:14681479
- Ap4e1: (TS28, knock-in reporter) PMID:24194600
- Col2a1: (TS22, RNA in situ) PMID:9119111; (TS21, RNA in situ) PMID:9119111; 6 more
- Mupc: (TS22, RNA in situ) PMID:14681479
- Egr1 (early growth response 1): (TS22, RNA in situ) PMID:2351070
- Sik1: (TS22, RNA in situ) PMID:14681479
- Hmox2 (heme oxygenase 2): (TS22, RNA in situ) PMID:14681479
- Gns: (TS22, RNA in situ) PMID:14681479
- Slc26a7: (TS22, RNA in situ) PMID:14681479
- Pdk1: (TS22, RNA in situ) PMID:14681479
- Ctnnb1: (TS22, RNA in situ) PMID:14681479
- Ca14: (TS22, RNA in situ) PMID:14681479
- Chsy1: (TS22, RNA in situ) PMID:14681479
- Cbr3: (TS22, RNA in situ) PMID:14681479
- Mthfd1: (TS22, RNA in situ) PMID:14681479
- Adk: (TS22, RNA in situ) PMID:14681479
- Ceacam1 (CEA cell adhesion molecule 1): (TS23, immunohistochemistry) PMID:8896983
- Dbt: (TS22, RNA in situ) PMID:14681479
- Hes3: (TS22, RNA in situ) PMID:14681479
- Qprt: (TS22, RNA in situ) PMID:14681479
- Polr1c: (TS22, RNA in situ) PMID:14681479
- Atp1a2: (TS22, RNA in situ) PMID:14681479
- Eprs1: (TS22, RNA in situ) PMID:14681479
- Elf4: (TS22, RNA in situ) PMID:14681479
- Ndufab1: (TS22, RNA in situ) PMID:14681479
- Sema5a: (TS22, RNA in situ) PMID:14681479
- Cstad: (TS23, RNA in situ) PMID:21267068
- Sim2: (TS22, RNA in situ) PMID:14681479
- Ntm: (TS22, RNA in situ) PMID:14681479
- St3gal3 (ST3 beta-galactoside alpha-2,3-sialyltransferase 3): (TS22, RNA in situ) PMID:14681479
- Zfp503: (TS22, RNA in situ) PMID:14681479
- Atp5mc3: (TS22, RNA in situ) PMID:14681479
- Inpp1: (TS22, RNA in situ) PMID:14681479
- Arg2: (TS22, RNA in situ) PMID:14681479
- Nfrkb: (TS22, RNA in situ) PMID:14681479
- Pmel: (TS22, RNA in situ) PMID:14681479
- Bmp2: (TS27, RT-PCR) PMID:20691664; (TS21, RNA in situ) PMID:17066377
- Impdh2: (TS22, RNA in situ) PMID:14681479
- Focad: (TS20, immunohistochemistry) PMID:34434215; (TS23, immunohistochemistry) PMID:34434215
- Vars1: (TS22, RNA in situ) PMID:14681479
- Dlx6: (TS22, RNA in situ) PMID:14681479; (TS20, RNA in situ) PMID:7907794
- Pou3f4: (TS22, RNA in situ) PMID:17953485; (TS22, RNA in situ) PMID:14681479
- Cpe: (TS22, RNA in situ) PMID:14681479
- P3h4: (TS23, immunohistochemistry) PMID:23959653; (TS22, RNA in situ) PMID:14681479
- Gsta13: (TS22, RNA in situ) PMID:14681479
- Sost: (TS27, knock-in reporter) PMID:23994639
- Nudt5: (TS22, RNA in situ) PMID:14681479
- Ywhah: (TS22, RNA in situ) PMID:14681479
- Dpys: (TS22, RNA in situ) PMID:14681479
- Gmpr2: (TS22, RNA in situ) PMID:14681479
- Runx2: (TS27, RT-PCR) PMID:20691664; (TS20, RNA in situ) PMID:9182762; 6 more
- Coq7: (TS22, RNA in situ) PMID:14681479
- Gmps: (TS22, RNA in situ) PMID:14681479
- Lrp5: (TS22, RNA in situ) PMID:14681479
- Sh3pxd2b: (TS24, RNA in situ) PMID:20137777
- Atp6v0a2: (TS22, RNA in situ) PMID:14681479
- Retreg2: (TS28, northern) PMID:19838196
- Pla2g3: (TS22, RNA in situ) PMID:14681479
- Dpm1: (TS22, RNA in situ) PMID:14681479
- Sars2: (TS22, RNA in situ) PMID:14681479
- Npepps: (TS22, RNA in situ) PMID:14681479
- Mapk8ip2: (TS22, RNA in situ) PMID:14681479
- Prim2: (TS22, RNA in situ) PMID:14681479
- Ctsa: (TS22, RNA in situ) PMID:14681479
- Prkd3: (TS22, RNA in situ) PMID:14681479
- Pik3c2b: (TS22, RNA in situ) PMID:14681479
- Esd: (TS22, RNA in situ) PMID:14681479
- Abcc9: (TS22, RNA in situ) PMID:14681479
- Adcy2: (TS22, RNA in situ) PMID:14681479
- Gnpat: (TS22, RNA in situ) PMID:14681479
- Sec13: (TS23, RNA in situ) PMID:21267068
- Foxa3 (forkhead box A3): (TS21, RNA in situ) PMID:8187630
- Sult2b1: (TS22, RNA in situ) PMID:14681479
- Supt16 (SPT16, facilitates chromatin remodeling subunit): (TS22, RNA in situ) PMID:14681479
- Pln: (TS22, RNA in situ) PMID:14681479
- 9130024F11Rik: (TS22, RNA in situ) PMID:14681479; (TS22, RNA in situ) PMID:17953485
- Sdc2: (TS28, knock-in reporter) PMID:24194600
- Fubp3: (TS22, RNA in situ) PMID:14681479
- Ltbp2: (TS24, RNA in situ) PMID:9427531
- Gadd45g (growth arrest and DNA-damage-inducible 45 gamma): (TS22, RNA in situ) PMID:14681479
- Chat: (TS22, RNA in situ) PMID:14681479
- Plxnb1: (TS22, RNA in situ) PMID:14681479
- Eno1: (TS22, RNA in situ) PMID:14681479
- Tgfbr1: (TS21, immunohistochemistry) PMID:7641785
- Ndufa10: (TS22, RNA in situ) PMID:14681479
- Rars1: (TS22, RNA in situ) PMID:14681479
- Cyp24a1 (cytochrome P450, family 24, subfamily a, polypeptide 1): (TS22, RNA in situ) PMID:14681479
- Slc39a14: (TS22, RNA in situ) PMID:14681479
- Alx4: (TS22, RNA in situ) PMID:14681479
- Neurog1: (TS22, RNA in situ) PMID:17953485
- Has2: (TS21, immunohistochemistry) PMID:24057227
- Pde1a: (TS22, RNA in situ) PMID:14681479
- Tagln: (TS23, RNA in situ) PMID:21267068
- Stmn4: (TS22, RNA in situ) PMID:14681479
- Wif1 (Wnt inhibitory factor 1): (TS22, RNA in situ) PMID:14681479
- Suv39h1: (TS22, RNA in situ) PMID:14681479
- Dnmt3b: (TS22, RNA in situ) PMID:14681479
- Dkk1: (TS22, RNA in situ) PMID:14681479
- Gulo: (TS22, RNA in situ) PMID:14681479
- Zfp422: (TS21, immunohistochemistry) PMID:12489153
- Pparg (peroxisome proliferator activated receptor gamma): (TS22, RNA in situ) PMID:14681479
- Gsto2: (TS22, RNA in situ) PMID:14681479
- Bmp5: (TS21, RNA in situ) PMID:17066377
- Nrtn: (TS22, RNA in situ) PMID:14681479
- Cux2: (TS20, RNA in situ) PMID:12971989
- Ahcy: (TS22, RNA in situ) PMID:14681479
- Adamts1: (TS23, RNA in situ) PMID:21267068
- Man2b1: (TS22, RNA in situ) PMID:14681479
- Col12a1: (TS24, immunohistochemistry) PMID:8334298
- Elovl5: (TS22, RNA in situ) PMID:14681479
- Dad1 (defender against cell death 1): (TS22, RNA in situ) PMID:14681479
- Guk1: (TS22, RNA in situ) PMID:14681479
- Cldn13: (TS27, RT-PCR) PMID:20844758; (TS28, RT-PCR) PMID:20844758
- Gsx1: (TS22, RNA in situ) PMID:14681479
- Galnt1: (TS22, RNA in situ) PMID:14681479
- Sebox: (TS27, northern) PMID:10922053
- Gpx7: (TS22, RNA in situ) PMID:14681479
- Nudt9: (TS22, RNA in situ) PMID:14681479
- Dmrta2: (TS22, RNA in situ) PMID:14681479
- Anpep (alanyl aminopeptidase, membrane): (TS22, RNA in situ) PMID:14681479
- Morc1: (TS23, RNA in situ) PMID:21267068
- Dhcr24: (TS22, RNA in situ) PMID:14681479
- Ndufb2: (TS22, RNA in situ) PMID:14681479
- Polr2j: (TS22, RNA in situ) PMID:14681479
- Smpd3: (TS22, RNA in situ) PMID:14681479; (TS23, RNA in situ) PMID:21267068
- Chst11: (TS22, RNA in situ) PMID:14681479
- Mex3b: (TS28, knock-in reporter) PMID:24194600
- Gba1: (TS22, RNA in situ) PMID:14681479
- Gmppb: (TS22, RNA in situ) PMID:14681479
- Ckmt1: (TS22, RNA in situ) PMID:14681479
- Ecrg4: (TS23, RNA in situ) PMID:21267068
- Nt5c2: (TS22, RNA in situ) PMID:14681479
- Vcan: (TS21, immunohistochemistry) PMID:26385570
- Wars1: (TS22, RNA in situ) PMID:14681479
- Siah2: (TS25, RNA in situ) PMID:8404535
- Dhodh: (TS22, RNA in situ) PMID:14681479
- Lrrc3: (TS22, RNA in situ) PMID:14681479
- Mef2c: (TS22, RNA in situ) PMID:14681479
- Pold4: (TS22, RNA in situ) PMID:14681479
- Asl: (TS22, RNA in situ) PMID:14681479
- Pik3c3: (TS22, RNA in situ) PMID:14681479
- Pabir2: (TS23, RNA in situ) PMID:21267068
- Gpr88: (TS22, RNA in situ) PMID:14681479
- Syt13: (TS22, RNA in situ) PMID:14681479
- Calcb: (TS22, RNA in situ) PMID:14681479
- Sla: (TS22, RNA in situ) PMID:14681479; (TS22, RNA in situ) PMID:17953485
- Trp53inp1: (TS22, RNA in situ) PMID:14681479
- Dnajb9: (TS22, RNA in situ) PMID:14681479
- Pfkm: (TS22, RNA in situ) PMID:14681479
- Pitx2 (paired-like homeodomain transcription factor 2): (TS22, RNA in situ) PMID:14681479
- Rnaset2b: (TS22, RNA in situ) PMID:14681479
- Slc9a1: (TS22, RNA in situ) PMID:14681479
- Iars2: (TS22, RNA in situ) PMID:14681479
- Oxct2b: (TS22, RNA in situ) PMID:14681479
- Emilin1: (TS23, RNA in situ) PMID:21267068
- Nf2: (TS22, RNA in situ) PMID:14681479
- Nars1: (TS22, RNA in situ) PMID:14681479
- Entpd3: (TS22, RNA in situ) PMID:14681479
- Sgms2: (TS23, RNA in situ) PMID:21267068; (TS22, RNA in situ) PMID:14681479
- Rspo2: (TS23, RNA in situ) PMID:17035101; (TS25, RNA in situ) PMID:17035101
- Acly: (TS22, RNA in situ) PMID:14681479
- Slc13a1: (TS22, RNA in situ) PMID:14681479
- Ndufs5: (TS22, RNA in situ) PMID:14681479
- Map3k5: (TS22, RNA in situ) PMID:14681479
- Gsta2: (TS22, RNA in situ) PMID:14681479
- Ttyh1: (TS22, RNA in situ) PMID:17953485; (TS22, RNA in situ) PMID:14681479
- Ddost: (TS22, RNA in situ) PMID:14681479
- Pygl: (TS22, RNA in situ) PMID:14681479
- Foxo3: (TS22, RNA in situ) PMID:14681479
- Inhba: (TS23, RNA in situ) PMID:21267068
- Cox7b: (TS22, RNA in situ) PMID:14681479
- Plk2: (TS22, RNA in situ) PMID:14681479
- Atf5: (TS22, RNA in situ) PMID:14681479
- Fgfr3: (TS22, RNA in situ) PMID:14681479
- Fzd4: (TS22, RNA in situ) PMID:14681479
- Gstm5 (glutathione S-transferase, mu 5): (TS22, RNA in situ) PMID:14681479
- Runx1: (TS22, RNA in situ) PMID:14681479
- Ddx5: (TS22, RNA in situ) PMID:14681479
- Tmem176b: (TS22, RNA in situ) PMID:14681479
- Gpx3: (TS22, RNA in situ) PMID:14681479
- Tkt: (TS22, RNA in situ) PMID:14681479
- Atic: (TS22, RNA in situ) PMID:14681479
- Col1a1: (TS26, RNA in situ) PMID:34128978; (TS24, RNA in situ) PMID:9853961; 1 more
- Dlx3: (TS22, RNA in situ) PMID:14681479
- Papola: (TS22, RNA in situ) PMID:14681479
- Has1: (TS21, immunohistochemistry) PMID:24057227
- Glrb: (TS22, RNA in situ) PMID:14681479
- Has3: (TS21, immunohistochemistry) PMID:24057227
- Ltbp3: (TS24, RNA in situ) PMID:25669657
- Gstz1: (TS22, RNA in situ) PMID:14681479
- Ppib: (TS23, RNA in situ) PMID:21267068
- Setmar (SET domain without mariner transposase fusion): (TS22, RNA in situ) PMID:14681479
- Uck2: (TS22, RNA in situ) PMID:14681479
- S100a10: (TS23, RNA in situ) PMID:21267068
- Panx3: (TS23, RNA in situ) PMID:21267068
- Cyp51: (TS22, RNA in situ) PMID:14681479
- Arf6: (TS27, RNA in situ) PMID:21069828
- Lalba: (TS22, RNA in situ) PMID:14681479
- Acacb: (TS22, RNA in situ) PMID:14681479
- Manba: (TS22, RNA in situ) PMID:14681479
- Inpp4b: (TS22, RNA in situ) PMID:14681479
- Galnt17: (TS22, RNA in situ) PMID:14681479
- Sec11c: (TS22, RNA in situ) PMID:14681479
- Cad: (TS22, RNA in situ) PMID:14681479
- Tcf7l1: (TS22, RNA in situ) PMID:14681479
- Hs6st2: (TS22, RNA in situ) PMID:14681479
- Ap2b1: (TS22, RNA in situ) PMID:14681479
- Fah: (TS22, RNA in situ) PMID:14681479
- Ndufv2: (TS22, RNA in situ) PMID:14681479
- Satb1: (TS22, RNA in situ) PMID:14681479
- Id2: (TS22, RNA in situ) PMID:8922523
- Pck2: (TS22, RNA in situ) PMID:14681479
- L3mbtl1: (TS22, RNA in situ) PMID:14681479
- Alx3: (TS22, RNA in situ) PMID:14681479
- Cbr1: (TS22, RNA in situ) PMID:14681479
- Lhx6: (TS22, RNA in situ) PMID:14681479
- Ndufa1: (TS22, RNA in situ) PMID:14681479
- Nub1: (TS28, knock-in reporter) PMID:24194600
- Fuca1: (TS22, RNA in situ) PMID:14681479
- Msx1: (TS21, RNA in situ) PMID:1358591; (TS21, RNA in situ) PMID:1685989; 2 more
- Gdi2: (TS22, RNA in situ) PMID:14681479
- Aff3: (TS22, RNA in situ) PMID:14681479
- Sparc: (TS27, RNA in situ) PMID:2440898
- Asrgl1: (TS22, RNA in situ) PMID:14681479
- Efnb3: (TS22, RNA in situ) PMID:17953485
- Mmp13: (TS23, RNA in situ) PMID:7768998
- Wnt6: (TS22, RNA in situ) PMID:14681479
- Cdkn1a (cyclin dependent kinase inhibitor 1A): (TS22, RNA in situ) PMID:14681479
- Amelx: (TS26, immunohistochemistry) PMID:19097165; (TS22, immunohistochemistry) PMID:19097165; 2 more
- Smc4: (TS22, RNA in situ) PMID:14681479
- Man1a (mannosidase 1, alpha): (TS22, RNA in situ) PMID:14681479
- Als2 (alsin Rho guanine nucleotide exchange factor): (TS26, knock-in reporter) PMID:15686953
- Uqcr11: (TS22, RNA in situ) PMID:14681479
- Ldhc (lactate dehydrogenase C): (TS22, RNA in situ) PMID:14681479
- Atp7b (ATPase, copper transporting, beta polypeptide): (TS22, RNA in situ) PMID:14681479
- Tent4a (terminal nucleotidyltransferase 4A): (TS28, knock-in reporter) PMID:24194600
- Kif15: (TS22, RNA in situ) PMID:14681479
- P3h1: (TS20, RNA in situ) PMID:19652424
- Coxfa4: (TS22, RNA in situ) PMID:14681479
- Tyms (thymidylate synthase): (TS22, RNA in situ) PMID:14681479
- Lgals3: (TS22, RNA in situ) PMID:7655085
- Samd3: (TS22, RNA in situ) PMID:17953485; (TS22, RNA in situ) PMID:14681479
- Adarb2: (TS22, RNA in situ) PMID:14681479
- Lhx4: (TS22, RNA in situ) PMID:14681479
- Sdr42e1: (TS23, RNA in situ) PMID:21267068
- Pde8a: (TS23, RNA in situ) PMID:21267068; (TS22, RNA in situ) PMID:14681479
- Alg2: (TS22, RNA in situ) PMID:14681479
- Mthfd1l: (TS22, RNA in situ) PMID:14681479
- Cntf: (TS22, RNA in situ) PMID:14681479; (TS22, RNA in situ) PMID:17953485
- Nt5e: (TS22, RNA in situ) PMID:14681479
- Trip11: (TS26, immunohistochemistry) PMID:34128978
- Slc27a3: (TS22, RNA in situ) PMID:14681479
- Cept1: (TS22, RNA in situ) PMID:14681479
- Map3k14: (TS22, RNA in situ) PMID:14681479
- Ube4b: (TS22, RNA in situ) PMID:14681479
- Atf2: (TS28, knock-in reporter) PMID:24194600
- Hnf1b: (TS22, RNA in situ) PMID:14681479
- Srebf1: (TS22, RNA in situ) PMID:14681479
- Sh3bgr: (TS22, RNA in situ) PMID:14681479
- Rbm11: (TS22, RNA in situ) PMID:14681479
- Hhip (Hedgehog-interacting protein): (TS23, RNA in situ) PMID:21267068
- Rpn2: (TS22, RNA in situ) PMID:14681479
- Cnot6: (TS22, RNA in situ) PMID:14681479
- Cpd: (TS22, RNA in situ) PMID:14681479
- Cdo1: (TS22, RNA in situ) PMID:14681479
- Extl1: (TS22, RNA in situ) PMID:14681479
- Rnf128: (TS22, RNA in situ) PMID:14681479
- Ndufv3: (TS22, RNA in situ) PMID:14681479
- Itsn1: (TS22, RNA in situ) PMID:14681479
- Ptpn23: (TS20, knock-in reporter) PMID:19378249

Identifier: EMAPA:17680
Parent terms: is a craniocervical region bone; part of skeleton; part of head
Child terms with annotated genes: chondrocranium (747); temporal bone (350); vault of skull (258); viscerocranium (1338); basicranium (1); cranial cartilage (3)
